# intracellular sterol transport

Organism: Drosophila melanogaster
Source: Gene Ontology annotations
Aspect: biological process
Evidence codes: IBA biological aspect of ancestor; IEA electronic annotation

The directed movement of sterols within cells.

Genes annotated directly (2):
- Arv1 (ACAT-related protein required for viability 1): involved in, IEA
- GramD1B (GRAM domain containing 1B): involved in, IBA

Further genes annotated to more specific terms (8):
- Npc2b (Niemann-Pick type C-2b)
- Npc2d (Niemann-Pick type C-2d)
- Npc2c (Niemann-Pick type C-2c)
- Npc2a (Niemann-Pick type C-2a)
- Npc2g (Niemann-Pick type C-2g)
- Npc1a (Niemann-Pick type C-1a)
- Npc2h (Niemann-Pick type C-2h)
- Npc2f (Niemann-Pick type C-2f)

Identifier: GO:0032366
Parent terms: is a sterol transport; is a intracellular lipid transport
Child terms with annotated genes: intracellular cholesterol transport (8)
